Perrault Syndrome 3
Rattus norvegicus, Rat Genome Database disease ontology annotations

Identifier: DOID:9002757
Synonyms: AUTOSOMAL RECESSIVE HEARING IMPAIRMENT WITH NORMAL MENSTRUAL CYCLES; DEAFNESS, AUTOSOMAL RECESSIVE 81; DFNB81; PRLTS3
Parent terms: is a Perrault syndrome
Evidence codes: ISO sequence orthology

Genes annotated directly (1):
- Clpp (caseinolytic mitochondrial matrix peptidase proteolytic subunit): ISO from OMIM; ISO from ClinVar PMID:23541340
